Set: Measles virus strain MVi/Arizona.USA/11.08/2 nucleocapsid protein (gene: N)
Species: Homo sapiens
Database: Enrichr library Virus-Host PPI P-HIPSTer 2020
Set type: human proteins that interact, or are predicted to interact, with a virus or viral protein
Resource: http://phipster.org/

Genes (9):
- GGA3 (golgi associated, gamma adaptin ear containing, ARF binding protein 3)
- GGA2 (golgi associated, gamma adaptin ear containing, ARF binding protein 2)
- TOM1L1 (target of myb1 like 1 membrane trafficking protein)
- STAM2 (signal transducing adaptor molecule 2)
- HGS (hepatocyte growth factor-regulated tyrosine kinase substrate)
- TOM1L2 (target of myb1 like 2 membrane trafficking protein)
- TOM1 (target of myb1 membrane trafficking protein)
- GGA1 (golgi associated, gamma adaptin ear containing, ARF binding protein 1)
- STAM (signal transducing adaptor molecule)
